Structure: whole organism (part 22 of 26)
Species: Danio rerio
Database: Alliance of Genome Resources curated wild-type expression
Description: Anatomical structure that is an individual member of Danio rerio.
Identifier: ZFA:0001094
Synonyms: multi-cellular organism
Parent terms: is a anatomical structure
Child terms with annotated genes: male organism (1486); female organism (1711); compound organ (8916); embryonic structure (3546); organism subdivision (6641); anatomical system (9646); portion of organism substance (351); cell (3033)
Aspect: zebrafish anatomy
Further genes annotated only to more specific terms: 4514

Genes expressed here, continued:
- rpain: (Blastula:Sphere, RNA in situ); (Pharyngula:Prim-25, RNA in situ); 32 more
- nfkbiab (nuclear factor of kappa light polypeptide gene enhancer in B-cells inhibitor, alpha b): (Pharyngula:Prim-15, RT-PCR) PMID:17442590; (Segmentation:1-4 somites, RNA in situ); 3 more
- nox4: (Pharyngula:Prim-15, RT-PCR) PMID:39234801
- tnfsf11: (Larval:Days 7-13, RT-PCR) PMID:35863613; (Larval:Days 7-13, RT-PCR) PMID:32044718; 1 more
- tshz3b: (Gastrula:75%-epiboly, RNA in situ) PMID:20108322; (Gastrula:Shield, RNA in situ) PMID:20108322; 2 more
- ywhag2: (Juvenile:Days 45-89, RT-PCR) PMID:29653226
- ccbe1: (Pharyngula:Prim-5, RT-PCR) PMID:31114004; (Pharyngula:Prim-25, RT-PCR) PMID:31114004
- hpda: (Larval:Protruding-mouth, RT-PCR) PMID:16631158; (Adult, RT-PCR) PMID:16631158
- dpm1: (Segmentation:26+ somites, RT-PCR) PMID:27291147; (Hatching:Long-pec, RT-PCR) PMID:27291147; 37 more
- hoxa13b: (Gastrula:Bud, RNA in situ) PMID:33154036; (Pharyngula:Prim-5, RT-PCR) PMID:19222565; 5 more
- trim13: (Blastula:30%-epiboly, RNA in situ); (Pharyngula:Prim-5, RNA in situ); 32 more
- creb1a: (Pharyngula:Prim-5, RT-PCR) PMID:21172930; (Pharyngula:Prim-5, western) PMID:21172930; 2 more
- mibp: (Pharyngula:Prim-15, RT-PCR) PMID:30174136
- im:7162727: (Gastrula:90%-epiboly, RNA in situ); (Hatching:Long-pec, RNA in situ); 32 more
- otx2b: (Gastrula:Bud, RT-PCR) PMID:33575252; (Gastrula:Bud, RT-PCR) PMID:17331724; 19 more
- rn7sk: (Pharyngula:Prim-25, RT-PCR) PMID:19416841; (Hatching:Long-pec, RT-PCR) PMID:19416841; 2 more
- myo3a (myosin IIIA): (Segmentation:20-25 somites, RNA in situ); (Pharyngula:High-pec, RNA in situ); 6 more
- lmod2a: (Cleavage:4-cell, RNA in situ); (Segmentation:5-9 somites, RNA in situ); 32 more
- pgk1: (Larval:Day 5, RT-PCR) PMID:42403019; (Hatching:Long-pec, RT-PCR) PMID:30899431
- kcnq3: (Larval:Day 4, RT-PCR) PMID:21692188; (Larval:Protruding-mouth, RT-PCR) PMID:21692188; 5 more
- birc6-as2: (Hatching:Long-pec, RT-PCR) PMID:25533206
- zgc:113119: (Pharyngula:Prim-25, RNA in situ); (Segmentation:1-4 somites, RNA in situ); 32 more
- hadhab: (Hatching:Long-pec, RT-PCR) PMID:40603434
- htr2ab: (Larval:Day 5, RT-PCR) PMID:26822114
- ube2l3a (ubiquitin-conjugating enzyme E2L 3a): (Larval:Day 5, RNA-seq) PMID:40649845
- glula: (Cleavage:8-cell, RNA in situ); (Cleavage:2-cell, RNA in situ); 9 more
- gab1: (Cleavage:2-cell, RT-PCR) PMID:29408807; (Larval:Protruding-mouth, RT-PCR) PMID:29408807; 35 more
- slc30a1a: (Hatching:Pec-fin, RT-PCR) PMID:21596156; (Pharyngula:High-pec, RT-PCR) PMID:21596156; 44 more
- il21r.1: (Larval:Protruding-mouth, RT-PCR) PMID:17640376; (Pharyngula:Prim-5, RT-PCR) PMID:17640376
- tln1 (talin 1): (Larval:Protruding-mouth, western) PMID:36314606; (Larval:Day 6, RT-PCR) PMID:26637167; 4 more
- gria2a: (Blastula:Oblong, RT-PCR) PMID:16887104; (Blastula:Oblong, RT-PCR) PMID:18252192; 74 more
- itln3: (Pharyngula:High-pec, RT-PCR) PMID:19100836; (Pharyngula:Prim-25, RT-PCR) PMID:19100836; 14 more
- khdrbs1a: (Zygote:1-cell, RNA in situ) PMID:29354154; (Segmentation:14-19 somites, RNA in situ); 9 more
- cables1: (Zygote:1-cell, RT-PCR) PMID:21268180; (Segmentation:5-9 somites, RT-PCR) PMID:21268180; 3 more
- rragd: (Larval:Days 7-13, RT-PCR) PMID:21857967
- mrpl43: (Gastrula:Bud, RNA in situ); (Gastrula:50%-epiboly, RNA in situ); 32 more
- sgpl1 (sphingosine-1-phosphate lyase 1): (Gastrula:75%-epiboly, RT-PCR) PMID:23229546; (Pharyngula:Prim-5, RT-PCR) PMID:23229546; 38 more
- cald1a: (Larval:Day 4, RT-PCR) PMID:37262948
- cbsa: (Gastrula:Shield, RT-PCR) PMID:29503817; (Blastula:Sphere, RT-PCR) PMID:29503817; 27 more
- pcbp3 (poly(rC) binding protein 3): (Cleavage:8-cell, RT-PCR) PMID:32007595; (Larval:Protruding-mouth, RT-PCR) PMID:32007595; 12 more
- frzb: (Blastula:Sphere, RT-PCR) PMID:21911385; (Blastula:Dome, RNA-seq) PMID:33234718; 9 more
- acta1a: (Gastrula:75%-epiboly, RNA in situ); (Larval:Day 4, RT-PCR) PMID:33456573; 7 more
- zdhhc15a: (Pharyngula:High-pec, RNA in situ); (Blastula:Dome, RNA in situ); 32 more
- dlx3b: (Pharyngula:Prim-5, RT-PCR) PMID:28109039; (Segmentation:5-9 somites, RT-PCR) PMID:19797250; 1 more
- adamts10 (ADAM metallopeptidase with thrombospondin type 1 motif, 10): (Gastrula:Germ-ring, RT-PCR) PMID:25879701; (Segmentation:20-25 somites, RT-PCR) PMID:25879701; 37 more
- mllt10: (Segmentation:10-13 somites, RNA in situ); (Blastula:Sphere, RNA in situ); 33 more
- ftr12: (Segmentation:5-9 somites, RT-PCR) PMID:28461211; (Blastula:High, RT-PCR) PMID:28461211; 33 more
- eya3: (Gastrula:75%-epiboly, RNA in situ) PMID:19102749; (Segmentation:1-4 somites, RNA in situ) PMID:19102749; 2 more
- drd2b: (Larval:Protruding-mouth, RT-PCR) PMID:29377542; (Larval:Protruding-mouth, RT-PCR) PMID:23285158; 14 more
- hoxb7a: (Pharyngula:Prim-5, RT-PCR) PMID:23554940; (Segmentation:10-13 somites, RT-PCR) PMID:35739109
- rhoab: (Zygote:1-cell, RT-PCR) PMID:15791595; (Blastula:Oblong, RT-PCR) PMID:15791595; 24 more
- timp2b (TIMP metallopeptidase inhibitor 2b): (Blastula:30%-epiboly, RT-PCR) PMID:18423448; (Hatching:Pec-fin, RT-PCR) PMID:18423448; 39 more
- mrpl4: (Blastula:30%-epiboly, RNA in situ); (Pharyngula:Prim-15, RNA in situ); 33 more
- si:dkey-149i8.3: (Blastula:256-cell, RNA in situ); (Gastrula:50%-epiboly, RNA in situ); 32 more
- znf469: (Larval:Days 7-13, RT-PCR) PMID:37256609
- adam8a: (Larval:Day 6, RT-PCR) PMID:40784650; (Larval:Day 5, RT-PCR) PMID:38311285
- znf365: (Blastula:Dome, RT-PCR) PMID:29042450; (Hatching:Long-pec, RT-PCR) PMID:29042450; 45 more
- casp8ap2: (Cleavage:8-cell, RNA in situ); (Segmentation:1-4 somites, RNA in situ); 32 more
- ncor1: (Segmentation:26+ somites, RT-PCR) PMID:27756201; (Blastula:512-cell, RNA in situ) PMID:19735730; 74 more
- kcnc3a (potassium voltage-gated channel subfamily C member 3a): (Hatching:Pec-fin, RT-PCR) PMID:20712895; (Hatching:Long-pec, RT-PCR) PMID:20712895; 1 more
- tfec: (Larval:Protruding-mouth, RT-PCR) PMID:21932325
- im:7153128: (Gastrula:Germ-ring, RNA in situ); (Segmentation:10-13 somites, RNA in situ); 14 more
- spra: (Gastrula:75%-epiboly, RNA in situ); (Cleavage:16-cell, RNA in situ); 32 more
- tubb2: (Hatching:Pec-fin, RNA in situ); (Blastula:Dome, RNA in situ); 32 more
- anxa1c: (Larval:Day 5, expression assay) PMID:27444789; (Larval:Day 5, RNA-seq) PMID:32455839
- il13ra1 (interleukin 13 receptor subunit alpha 1): (Larval:Protruding-mouth, RNA-seq) PMID:31271837; (Larval:Protruding-mouth, RT-PCR) PMID:31271837; 2 more
- serpinb1l3: (Larval:Day 5, RT-PCR) PMID:36772997; (Pharyngula:Prim-5, RT-PCR) PMID:36772997; 3 more
- exosc7: (Blastula:128-cell, mass spec) PMID:33600438; (Blastula:512-cell, mass spec) PMID:33600438; 1 more
- nelfa: (Larval:Day 5, RT-PCR) PMID:35409193; (Larval:Protruding-mouth, RT-PCR) PMID:35409193; 5 more
- nkd3: (Pharyngula:Prim-5, RNA in situ) PMID:20858476
- adra2a: (Blastula:Sphere, RNA in situ); (Pharyngula:Prim-5, RNA in situ); 32 more
- nf1b: (Cleavage:4-cell, RNA in situ) PMID:19966217; (Larval:Protruding-mouth, western) PMID:22773753
- drc9: (Segmentation:14-19 somites, RNA in situ) PMID:24787902; (Segmentation:26+ somites, RT-PCR) PMID:25139857; 1 more
- pde4cb: (Pharyngula:Prim-25, RNA in situ); (Blastula:128-cell, RNA in situ); 32 more
- si:ch211-246i5.4: (Blastula:128-cell, RT-PCR) PMID:25485542; (Gastrula:90%-epiboly, RT-PCR) PMID:25485542; 34 more
- slc9a8: (Gastrula:75%-epiboly, RNA in situ); (Blastula:30%-epiboly, RNA in situ); 32 more
- polr3h (polymerase (RNA) III (DNA directed) polypeptide H): (Pharyngula:Prim-25, RNA in situ); (Segmentation:1-4 somites, RNA in situ); 32 more
- cdan1: (Hatching:Long-pec, RT-PCR) PMID:41446536
- trim55b: (Larval:Protruding-mouth, RT-PCR) PMID:31669374; (Hatching:Long-pec, RT-PCR) PMID:31669374; 5 more
- sat2a.2: (Larval:Protruding-mouth, RT-PCR) PMID:16631158; (Adult, RT-PCR) PMID:16631158
- hoxc11a: (Segmentation:10-13 somites, RT-PCR) PMID:35739109; (Pharyngula:Prim-25, RT-PCR) PMID:17851529
- sb:eu967: (Cleavage:8-cell, RNA in situ); (Segmentation:20-25 somites, RNA in situ); 32 more
- irge3: (Hatching:Long-pec, RT-PCR) PMID:19779068
- en2a (engrailed homeobox 2a): (Pharyngula:Prim-15, RT-PCR) PMID:26095893; (Segmentation:14-19 somites, RT-PCR) PMID:16894598; 20 more
- h3-3a: (Segmentation:1-4 somites, RNA in situ) PMID:23028350; (Gastrula:Shield, RNA in situ) PMID:23028350; 5 more
- fam204a: (Zygote:1-cell, RNA in situ); (Hatching:Pec-fin, RNA in situ); 32 more
- gart: (Larval:Protruding-mouth, RT-PCR) PMID:19570845; (Pharyngula:Prim-5, RT-PCR) PMID:19570845; 1 more
- sc:d189: (Segmentation:20-25 somites, RNA in situ); (Blastula:512-cell, RNA in situ); 32 more
- il26 (interleukin 26): (Juvenile:Days 30-44, RT-PCR) PMID:28365195; (Adult, RT-PCR) PMID:21642002; 1 more
- rps6ka3a: (Pharyngula:Prim-25, RT-PCR) PMID:17222402; (Hatching:Pec-fin, RT-PCR) PMID:17222402; 5 more
- dgcr6: (Cleavage:8-cell, RNA in situ); (Segmentation:5-9 somites, RNA in situ); 32 more
- tpo: (Larval:Day 5, RT-PCR) PMID:34440752; (Larval:Protruding-mouth, RT-PCR) PMID:26478012; 1 more
- cbx6a: (Larval:Day 4, RT-PCR) PMID:32230868; (Zygote:1-cell, RNA in situ) PMID:32230868; 9 more
- slc8a1a: (Larval:Protruding-mouth, RT-PCR) PMID:40915331
- mhc1zka: (Adult, RT-PCR) PMID:24287892; (Larval:Days 7-13, RT-PCR) PMID:29692779
- ext1b: (Pharyngula:Prim-15, RNA in situ); (Pharyngula:High-pec, RNA in situ); 8 more
- znf1015: (Segmentation:5-9 somites, RNA in situ); (Gastrula:50%-epiboly, RNA in situ); 32 more
- enoph1: (Blastula:30%-epiboly, RNA in situ); (Blastula:Sphere, RNA in situ); 32 more
- slc10a3: (Zygote:1-cell, RNA in situ); (Segmentation:14-19 somites, RNA in situ); 32 more
- arxa: (Hatching:Long-pec, RT-PCR) PMID:27146468; (Hatching:Long-pec, RT-PCR) PMID:34083748; 11 more
- cfap161: (Segmentation:26+ somites, RT-PCR) PMID:25139857
- swap70a: (Pharyngula:Prim-25, RT-PCR) PMID:24177263; (Hatching:Long-pec, RT-PCR) PMID:24177263; 5 more
- im:7159022: (Blastula:High, RNA in situ); (Blastula:Dome, RNA in situ); 32 more
- qtrt1: (Hatching:Long-pec, RNA in situ); (Blastula:High, RNA in situ); 32 more
- zgc:77151: (Gastrula:Shield, RNA in situ); (Hatching:Long-pec, RNA in situ); 32 more
- ptprjb.1: (Hatching:Long-pec, RT-PCR) PMID:18835554; (Cleavage:4-cell, RNA in situ) PMID:18835554; 1 more
- tyrp1a: (Segmentation:26+ somites, RT-PCR) PMID:19659755; (Pharyngula:Prim-15, RT-PCR) PMID:19659755; 8 more
- csf1rb (colony stimulating factor 1 receptor, b): (Hatching:Pec-fin, RT-PCR) PMID:34979548; (Pharyngula:Prim-15, RNA-seq) PMID:32832870; 14 more
- rpl10a: (Pharyngula:Prim-25, RT-PCR) PMID:40481608; (Pharyngula:Prim-5, RT-PCR) PMID:40481608
- atox1: (Zygote:1-cell, RT-PCR) PMID:39987415
- loxa: (Gastrula:90%-epiboly, RT-PCR) PMID:18467084; (Larval:Protruding-mouth, RT-PCR) PMID:20952382; 11 more
- wnt2bb: (Larval:Day 5, RT-PCR) PMID:34537814; (Gastrula:Shield, RT-PCR) PMID:21911385; 7 more
- brinp3b: (Gastrula:Bud, RNA in situ) PMID:25981450; (Cleavage:4-cell, RT-PCR) PMID:25981450; 37 more
- drd2a (dopamine receptor D2a): (Pharyngula:Prim-5, RT-PCR) PMID:23285158; (Pharyngula:Prim-5, RT-PCR) PMID:29377542; 18 more
- capn1b: (Gastrula:50%-epiboly, RT-PCR) PMID:18265014; (Larval:Days 7-13, RT-PCR) PMID:33168193; 27 more
- foxp3a: (Adult, RT-PCR) PMID:28742146
- slc33a1: (Gastrula:Germ-ring, RNA in situ); (Cleavage:32-cell, RNA in situ); 32 more
- krit1 (KRIT1 ankyrin repeat containing): (Segmentation:20-25 somites, RT-PCR) PMID:23328253; (Zygote:1-cell, RT-PCR) PMID:23328253; 31 more
- nfya: (Pharyngula:Prim-15, RT-PCR) PMID:19442608; (Larval:Days 14-20, RT-PCR) PMID:19442608; 22 more
- sdc3: (Gastrula:90%-epiboly, RT-PCR) PMID:22399807; (Blastula:30%-epiboly, RT-PCR) PMID:22399807; 8 more
- col8a1a (collagen, type VIII, alpha 1a): (Gastrula:Bud, RT-PCR) PMID:19035365; (Zygote:1-cell, RT-PCR) PMID:19035365; 12 more
- gja13.1: (Larval:Day 4, RT-PCR) PMID:22046393
- ins: (Hatching:Long-pec, RT-PCR) PMID:32980661; (Hatching:Long-pec, RT-PCR) PMID:26727958; 39 more
- ccdc62: (Segmentation:5-9 somites, RNA in situ); (Blastula:Sphere, RNA in situ); 32 more
- cct4: (Gastrula:75%-epiboly, RNA in situ); (Gastrula:Bud, RNA in situ); 10 more
- lhx2b: (Segmentation:20-25 somites, RT-PCR) PMID:37227126
- pcdh9: (Blastula:1k-cell, RT-PCR) PMID:19616130; (Blastula:256-cell, RT-PCR) PMID:19616130; 37 more
- grhl2b: (Pharyngula:Prim-5, RNA in situ) PMID:19757382; (Gastrula:Shield, RNA in situ) PMID:19757382; 3 more
- nfu1: (Cleavage:16-cell, RNA in situ); (Zygote:1-cell, RNA in situ); 32 more
- adamts15b: (Larval:Day 5, RT-PCR) PMID:25879701; (Larval:Day 6, RT-PCR) PMID:25879701; 37 more
- adarb2: (Larval:Protruding-mouth, RT-PCR) PMID:36127363; (Larval:Day 6, RT-PCR) PMID:26637167
- gosr2: (Larval:Days 7-13, RT-PCR) PMID:34083748; (Cleavage:4-cell, RT-PCR) PMID:34083748; 10 more
- scpp7: (Larval:Day 5, RT-PCR) PMID:37009414
- cgasa: (Larval:Protruding-mouth, RT-PCR) PMID:32285982; (Blastula:1k-cell, RT-PCR) PMID:32285982; 6 more
- ensab: (Segmentation:20-25 somites, RNA in situ); (Cleavage:64-cell, RNA in situ); 32 more
- pks1: (Segmentation:14-19 somites, RT-PCR) PMID:30974150; (Segmentation:10-13 somites, RT-PCR) PMID:30974150; 1 more
- nlgn4xa: (Hatching:Pec-fin, RT-PCR) PMID:20034102; (Hatching:Pec-fin, RT-PCR) PMID:20063411; 30 more
- gng7: (Gastrula:Shield, RT-PCR) PMID:19786091; (Segmentation:14-19 somites, RT-PCR) PMID:19786091; 4 more
- harbi1: (Segmentation:26+ somites, RT-PCR) PMID:35980103; (Segmentation:5-9 somites, RNA in situ); 49 more
- ccdc85cb: (Gastrula:90%-epiboly, RNA in situ); (Gastrula:75%-epiboly, RNA in situ); 7 more
- tmem106ba: (Pharyngula:Prim-15, RNA in situ); (Segmentation:20-25 somites, RNA in situ); 5 more
- ap1m2 (adaptor related protein complex 1 subunit mu 2): (Segmentation:14-19 somites, RNA in situ); (Hatching:Long-pec, RT-PCR) PMID:20652956; 38 more
- egfl7: (Pharyngula:Prim-5, RT-PCR) PMID:41488008; (Segmentation:20-25 somites, RT-PCR) PMID:41488008; 2 more
- ptenb: (Hatching:Long-pec, RNA in situ); (Larval:Day 6, RT-PCR) PMID:16193492; 96 more
- adgre12: (Cleavage:16-cell, RT-PCR) PMID:25715737; (Gastrula:50%-epiboly, RT-PCR) PMID:25715737; 37 more
- tsga10: (Blastula:512-cell, RT-PCR) PMID:32149372; (Zygote:1-cell, RNA in situ) PMID:32149372; 33 more
- arsa: (Gastrula:Bud, RNA in situ); (Blastula:Oblong, RNA in situ); 32 more
- grna.1: (Larval:Protruding-mouth, RT-PCR) PMID:16277664; (Pharyngula:Prim-25, RT-PCR) PMID:16277664; 7 more
- degs2: (Pharyngula:Prim-5, RNA in situ); (Hatching:Pec-fin, RNA in situ); 32 more
- ntrk2b: (Larval:Days 14-20, western) PMID:20162349; (Hatching:Long-pec, western) PMID:30765816; 4 more
- tirap: (Segmentation:26+ somites, RT-PCR) PMID:16552074; (Juvenile:Days 30-44, RT-PCR) PMID:16552074; 42 more
- f2r: (Gastrula:Shield, RNA in situ) PMID:21181945; (Cleavage:8-cell, RNA in situ) PMID:21181945; 6 more
- nts: (Larval:Day 6, RT-PCR) PMID:31030196; (Larval:Day 5, RNA-seq) PMID:40649845; 2 more
- rpp25l: (Gastrula:Bud, RNA in situ); (Blastula:30%-epiboly, RNA in situ); 32 more
- kcnh6a: (Gastrula:Bud, RT-PCR) PMID:20438705; (Segmentation:20-25 somites, RT-PCR) PMID:20438705; 6 more
- eef1a1l1: (Gastrula:Germ-ring, RT-PCR) PMID:16888647; (Gastrula:Germ-ring, RT-PCR) PMID:15791595; 234 more
- vegfc: (Pharyngula:Prim-5, RNA in situ) PMID:22903062; (Pharyngula:Prim-25, RT-PCR) PMID:24903752; 9 more
- cxcr2: (Hatching:Pec-fin, RT-PCR) PMID:19941893; (Larval:Protruding-mouth, RT-PCR) PMID:19941893; 37 more
- kirrel2: (Segmentation:20-25 somites, RT-PCR) PMID:30315160; (Segmentation:14-19 somites, western) PMID:17529975
- stmp1: (Hatching:Long-pec, RNA in situ) PMID:23073385; (Pharyngula:Prim-5, RNA in situ) PMID:23073385; 1 more
- ubtd2: (Blastula:512-cell, RNA in situ); (Blastula:Sphere, RNA in situ); 32 more
- dnaaf6: (Gastrula:90%-epiboly, RT-PCR) PMID:28176794; (Hatching:Long-pec, RT-PCR) PMID:28176794; 2 more
- myt1b: (Hatching:Long-pec, RT-PCR) PMID:27358179; (Larval:Days 7-13, RT-PCR) PMID:27358179; 7 more
- rna18s: (Pharyngula:Prim-5, RT-PCR) PMID:29750247; (Hatching:Long-pec, RT-PCR) PMID:29750247
- ssrp1a: (Pharyngula:Prim-15, RT-PCR) PMID:33230303; (Larval:Day 5, RT-PCR) PMID:23515471; 7 more
- slc11a2: (Pharyngula:Prim-5, RT-PCR) PMID:19779068
- pikfyve: (Blastula:128-cell, RNA in situ); (Pharyngula:Prim-25, RNA in situ); 48 more
- hadhaa: (Hatching:Long-pec, RT-PCR) PMID:40603434
- cbx2: (Gastrula:75%-epiboly, RNA in situ); (Blastula:30%-epiboly, RNA in situ); 42 more
- cacna1bb: (Larval:Day 5, RT-PCR) PMID:19222870
- hexim1: (Gastrula:50%-epiboly, RNA in situ) PMID:27058786; (Hatching:Long-pec, western) PMID:31183407; 3 more
- b2m (beta-2-microglobulin): (Gastrula:Bud, RT-PCR) PMID:17492136; (Gastrula:Bud, RT-PCR) PMID:19014500; 53 more
- hmgb3b: (Segmentation:5-9 somites, RT-PCR) PMID:20804857; (Pharyngula:Prim-5, RT-PCR) PMID:20804857; 38 more
- fip1l1b: (Cleavage:4-cell, RNA in situ); (Blastula:128-cell, RNA in situ); 32 more
- appa: (Blastula:128-cell, RNA in situ); (Blastula:Dome, RNA in situ); 45 more
- atf4a: (Cleavage:64-cell, RNA in situ); (Pharyngula:Prim-15, RNA in situ); 50 more
- matn4: (Hatching:Long-pec, RT-PCR) PMID:15588228; (Pharyngula:Prim-5, RT-PCR) PMID:15588228; 2 more
- cad (carbamoyl-phosphate synthetase 2, aspartate transcarbamylase, and dihydroorotase): (Segmentation:10-13 somites, RNA in situ) PMID:25294789; (Cleavage:8-cell, RNA in situ) PMID:15937129
- impact: (Segmentation:14-19 somites, RNA in situ); (Gastrula:75%-epiboly, RNA in situ); 32 more
- nek6: (Pharyngula:Prim-15, RNA in situ) PMID:35993441
- mhc2d4b: (Gastrula:75%-epiboly, RNA in situ); (Blastula:Oblong, RNA in situ); 32 more
- entpd4: (Blastula:512-cell, RNA in situ); (Cleavage:8-cell, RNA in situ); 34 more
- hoxa3a: (Segmentation:10-13 somites, RT-PCR) PMID:35739109; (Pharyngula:Prim-25, RT-PCR) PMID:17851529
- adnp2b: (Gastrula:Shield, RNA in situ) PMID:23071114; (Pharyngula:Prim-5, RNA in situ) PMID:23071114; 4 more
- zgc:112023 (zgc:112023): (Blastula:512-cell, RNA in situ); (Segmentation:5-9 somites, RNA in situ); 32 more
- mak16: (Gastrula:90%-epiboly, RNA in situ); (Gastrula:Shield, RNA in situ); 32 more
- vtg7: (Cleavage:4-cell, mass spec) PMID:37914813; (Hatching:Long-pec, expression assay) PMID:27142762
- tmod2: (Pharyngula:High-pec, RNA in situ); (Blastula:Dome, RNA in situ); 32 more
- sbno2a: (Gastrula:Bud, RNA in situ) PMID:20503374; (Blastula:30%-epiboly, RNA in situ) PMID:20503374; 2 more
- gpt2: (Hatching:Pec-fin, RNA-seq) PMID:35457018; (Larval:Day 4, RT-PCR) PMID:30653968; 1 more
- bmpr1ab: (Segmentation:20-25 somites, RNA in situ) PMID:21980297; (Larval:Protruding-mouth, RT-PCR) PMID:30867839; 2 more
- ceacam1: (Pharyngula:Prim-25, RT-PCR) PMID:34252160; (Hatching:Long-pec, RT-PCR) PMID:34252160; 2 more
- ctr9: (Pharyngula:Prim-5, RNA in situ) PMID:21338598; (Pharyngula:Prim-5, western) PMID:21338598
- foxj1b: (Gastrula:Shield, RT-PCR) PMID:18956329; (Pharyngula:Prim-25, RT-PCR) PMID:18956329; 19 more
- rmrp: (Zygote:1-cell, RNA in situ) PMID:31237961; (Gastrula:Bud, RNA in situ) PMID:31237961; 1 more
- hoxd10a: (Segmentation:10-13 somites, RT-PCR) PMID:35739109; (Pharyngula:Prim-5, RT-PCR) PMID:23554940
- slc30a10: (Larval:Day 6, RT-PCR) PMID:28692648
- slc6a17: (Hatching:Long-pec, RNA-seq) PMID:35377459
- plaa: (Blastula:1k-cell, RNA in situ); (Segmentation:1-4 somites, RNA in situ); 32 more
- papolg: (Cleavage:4-cell, RNA in situ); (Gastrula:50%-epiboly, RNA in situ); 32 more
- ccnb1l: (Blastula:30%-epiboly, RNA in situ); (Gastrula:Germ-ring, RNA in situ); 35 more
- helz2c: (Blastula:512-cell, RNA in situ); (Cleavage:4-cell, RNA in situ); 32 more
- aplp2: (Pharyngula:Prim-5, RT-PCR) PMID:38789273; (Pharyngula:Prim-5, RT-PCR) PMID:32576936; 7 more
- ywhabl: (Juvenile:Days 45-89, RT-PCR) PMID:29653226; (Cleavage:2-cell, RNA in situ) PMID:17127101
- mstnb: (Segmentation:26+ somites, RT-PCR) PMID:17289047; (Segmentation:26+ somites, RT-PCR) PMID:12525249; 96 more
- crestin: (Segmentation:10-13 somites, RNA in situ) PMID:32998995; (Pharyngula:Prim-5, RT-PCR) PMID:36582821
- hey1: (Hatching:Long-pec, RT-PCR) PMID:26429889; (Gastrula:Bud, RT-PCR) PMID:35589132; 9 more
- ap3s2: (Segmentation:20-25 somites, RNA in situ); (Pharyngula:Prim-25, RNA in situ); 32 more
- tardbpa: (Larval:Day 5, western) PMID:23457265; (Cleavage:32-cell, RNA in situ) PMID:17984093; 69 more
- mylpfa: (Larval:Day 4, mass spec) PMID:18212345; (Larval:Protruding-mouth, mass spec) PMID:18212345; 6 more
- twf1a: (Cleavage:16-cell, RNA in situ); (Segmentation:5-9 somites, RNA in situ); 32 more
- b9d2: (Pharyngula:High-pec, RNA in situ); (Hatching:Pec-fin, RNA in situ); 32 more
- bag5 (BAG cochaperone 5): (Gastrula:75%-epiboly, RNA in situ); (Gastrula:Bud, RNA in situ); 32 more
- rtn1a (reticulon 1a): (Blastula:Dome, RT-PCR) PMID:15858203; (Segmentation:10-13 somites, RT-PCR) PMID:15858203; 26 more
- mctp2a: (Zygote:1-cell, RNA in situ) PMID:32001375
- map2k4a: (Blastula:30%-epiboly, RT-PCR) PMID:20564202; (Gastrula:75%-epiboly, RT-PCR) PMID:20564202; 6 more
- grk7b: (Larval:Days 7-13, RT-PCR) PMID:28378834; (Larval:Day 4, RT-PCR) PMID:34172899; 1 more
- prkcea (protein kinase C, epsilon a): (Larval:Days 7-13, western) PMID:17403595
- ptger2a: (Segmentation:20-25 somites, RNA in situ) PMID:34549801
- syne1b: (Hatching:Long-pec, RT-PCR) PMID:28611029; (Larval:Protruding-mouth, RT-PCR) PMID:28611029; 1 more
- arpc3: (Zygote:1-cell, RNA in situ); (Segmentation:5-9 somites, RNA in situ); 32 more
- dhfr: (Gastrula:90%-epiboly, RT-PCR) PMID:38324257; (Gastrula:90%-epiboly, RT-PCR) PMID:22480165; 65 more
- trim54: (Larval:Protruding-mouth, RT-PCR) PMID:31669374; (Pharyngula:Prim-5, RT-PCR) PMID:31669374; 9 more
- sh3bgrl: (Blastula:Sphere, RT-PCR) PMID:27233781; (Hatching:Pec-fin, RT-PCR) PMID:27233781; 21 more
- nlrp3l2: (Larval:Days 7-13, RT-PCR) PMID:29692779
- abcc4: (Gastrula:Shield, RNA in situ) PMID:25478949; (Cleavage:8-cell, RT-PCR) PMID:25478949; 38 more
- hbbe2: (Pharyngula:Prim-15, RT-PCR) PMID:22537494; (Blastula:Sphere, RT-PCR) PMID:22537494; 50 more
- slc13a1: (Pharyngula:Prim-15, RT-PCR) PMID:18544660; (Pharyngula:Prim-25, RT-PCR) PMID:18544660; 8 more
- arf4a: (Larval:Protruding-mouth, RT-PCR) PMID:36843607
- cp: (Larval:Protruding-mouth, RT-PCR) PMID:16631158; (Hatching:Long-pec, RT-PCR) PMID:38699158; 3 more
- slc25a29 (solute carrier family 25 member 29): (Zygote:1-cell, RNA in situ); (Gastrula:75%-epiboly, RNA in situ); 32 more
- acsl4a: (Blastula:1k-cell, RNA in situ) PMID:24332754; (Gastrula:50%-epiboly, RNA in situ) PMID:24332754; 6 more
- idh3g: (Segmentation:20-25 somites, RNA in situ); (Hatching:Pec-fin, RNA in situ); 34 more
- acer2: (Larval:Days 7-13, RT-PCR) PMID:30718751
- pcca: (Gastrula:75%-epiboly, RNA in situ); (Larval:Day 4, RT-PCR) PMID:30653968; 6 more
- rargb: (Gastrula:75%-epiboly, RNA in situ) PMID:24422634; (Hatching:Long-pec, RT-PCR) PMID:38699158; 8 more
- kyat3.2: (Larval:Days 7-13, RT-PCR) PMID:28132765
- mir9-4: (Pharyngula:Prim-5, expression assay) PMID:26673698; (Segmentation:14-19 somites, expression assay) PMID:26673698; 4 more
- drg2: (Segmentation:14-19 somites, RNA in situ); (Cleavage:16-cell, RNA in situ); 32 more
- gtf2h2: (Gastrula:Shield, RNA in situ); (Blastula:512-cell, RNA in situ); 32 more
- dbt: (Hatching:Long-pec, RT-PCR) PMID:22046030; (Segmentation:20-25 somites, RT-PCR) PMID:22046030; 9 more
- atp6v1g1: (Zygote:1-cell, RT-PCR) PMID:26254189; (Hatching:Long-pec, RT-PCR) PMID:26254189; 4 more
- myo18ab (myosin XVIIIA b): (Cleavage:32-cell, RNA in situ) PMID:25160974; (Gastrula:Shield, RNA in situ) PMID:25160974; 2 more
- rmnd1: (Gastrula:50%-epiboly, RNA in situ); (Hatching:Long-pec, RNA in situ); 32 more
- polr2b: (Blastula:Oblong, RNA in situ); (Pharyngula:High-pec, RNA in situ); 32 more
- sf3b1 (splicing factor 3b, subunit 1): (Segmentation:26+ somites, immunohistochemistry) PMID:22562198; (Segmentation:20-25 somites, immunohistochemistry) PMID:22562198; 8 more
- st8sia6: (Pharyngula:Prim-5, RT-PCR) PMID:30709055; (Pharyngula:Prim-5, RT-PCR) PMID:18704683; 12 more
- mrpl30: (Larval:Protruding-mouth, RT-PCR) PMID:21468032
- rbm24b: (Blastula:High, RNA in situ) PMID:25170925; (Gastrula:Shield, RNA in situ) PMID:25170925; 3 more
- btbd2a: (Cleavage:2-cell, RT-PCR) PMID:16936789; (Blastula:Oblong, RT-PCR) PMID:16936789; 17 more
- tmem248: (Blastula:Dome, RNA in situ); (Blastula:256-cell, RNA in situ); 32 more
- tgm2a: (Adult, RT-PCR) PMID:21809079; (Larval:Days 7-13, RT-PCR) PMID:21809079; 1 more
- jpt2: (Blastula:Sphere, RT-PCR) PMID:27235108; (Gastrula:Shield, RNA in situ)
- sub1b: (Larval:Protruding-mouth, RT-PCR) PMID:20961855
- def8: (Gastrula:Shield, RNA in situ); (Pharyngula:Prim-15, RNA in situ); 32 more
- actn2b: (Cleavage:64-cell, RT-PCR) PMID:22253474; (Cleavage:64-cell, RT-PCR) PMID:19842183; 44 more
- efhc1: (Hatching:Long-pec, RT-PCR) PMID:20937855
- slc17a7a: (Hatching:Long-pec, RT-PCR) PMID:36534563; (Larval:Day 4, RT-PCR) PMID:18305245
- lgals1l1: (Zygote:1-cell, RT-PCR) PMID:14693912
- snrpd3: (Larval:Day 5, RT-PCR) PMID:17416673; (Larval:Protruding-mouth, RT-PCR) PMID:17416673
- ft1: (Gastrula:Bud, RNA in situ); (Pharyngula:Prim-5, RNA in situ); 32 more
- ube2nb: (Gastrula:75%-epiboly, expression assay) PMID:20556485; (Pharyngula:Prim-15, expression assay) PMID:20556485; 17 more
- cyp20a1: (Hatching:Long-pec, RT-PCR) PMID:26853319; (Larval:Protruding-mouth, RT-PCR) PMID:26853319
- tfcp2l1: (Juvenile:Days 30-44, RNA-seq) PMID:40649845
- si:dkey-165a24.9: (Segmentation:26+ somites, RT-PCR) PMID:25139857
- mapk4: (Juvenile:Days 30-44, RT-PCR) PMID:16774848; (Pharyngula:Prim-15, RT-PCR) PMID:16774848; 44 more
- hmox1b: (Larval:Day 4, RT-PCR) PMID:27671773; (Larval:Protruding-mouth, RT-PCR) PMID:35108124; 8 more
- pcsk5b: (Segmentation:14-19 somites, RNA in situ) PMID:20882679; (Pharyngula:Prim-5, RT-PCR) PMID:24178295; 13 more
- padi2: (Hatching:Long-pec, western) PMID:32328635; (Hatching:Long-pec, RT-PCR) PMID:32328635
- ano2a: (Adult, RT-PCR) PMID:30631052
- card9: (Juvenile:Days 30-44, RT-PCR) PMID:19699229; (Hatching:Long-pec, RT-PCR) PMID:19699229; 8 more
- arhgef9a: (Pharyngula:High-pec, RNA in situ); (Larval:Day 4, RT-PCR) PMID:34083748; 11 more
- rgp1: (Pharyngula:Prim-5, RNA in situ); (Gastrula:75%-epiboly, RNA in situ); 32 more
- col4a3: (Blastula:512-cell, RT-PCR) PMID:37002899; (Larval:Protruding-mouth, RT-PCR) PMID:20952382; 6 more
- pou1f1: (Hatching:Long-pec, RT-PCR) PMID:39449741; (Larval:Protruding-mouth, RT-PCR) PMID:39449741; 7 more
- cyp4v2a: (Juvenile:Days 30-44, RT-PCR) PMID:35616930
- aco1: (Segmentation:5-9 somites, RNA in situ) PMID:16110529; (Hatching:Pec-fin, RNA in situ) PMID:16110529; 13 more
- slc25a44a: (Pharyngula:High-pec, RNA in situ); (Cleavage:4-cell, RNA in situ); 32 more
- metap1d: (Blastula:1k-cell, RNA in situ); (Pharyngula:High-pec, RNA in situ); 32 more
- tmsb4x: (Segmentation:5-9 somites, RNA in situ) PMID:24732964; (Pharyngula:Prim-15, RNA in situ) PMID:24732964; 8 more
- penkb: (Hatching:Long-pec, RNA in situ) PMID:23348513; (Pharyngula:Prim-5, RNA in situ) PMID:23348513
- smchd1: (Segmentation:14-19 somites, RT-PCR) PMID:35739109; (Cleavage:2-cell, RNA in situ) PMID:35739109; 7 more
- btf3: (Larval:Protruding-mouth, RT-PCR) PMID:21468032
- peak1: (Hatching:Long-pec, western) PMID:29872538
- crygm2d1 (crystallin, gamma M2d1): (Pharyngula:Prim-15, RT-PCR) PMID:32170011; (Larval:Protruding-mouth, RT-PCR) PMID:16728471; 3 more
- ednraa: (Pharyngula:Prim-5, RT-PCR) PMID:23806211; (Larval:Protruding-mouth, RT-PCR) PMID:24424055
- arf5: (Pharyngula:High-pec, RNA in situ); (Segmentation:20-25 somites, RNA in situ); 5 more
- gpc6b: (Blastula:Dome, RT-PCR) PMID:24244720; (Blastula:128-cell, RT-PCR) PMID:24244720; 26 more
- adipoqb: (Pharyngula:Prim-15, RT-PCR) PMID:18489000; (Pharyngula:Prim-5, RT-PCR) PMID:18489000; 10 more
- gabarapa: (Zygote:1-cell, RT-PCR) PMID:19221467; (Larval:Day 5, RT-PCR) PMID:31676430; 2 more
- impdh1b: (Larval:Days 7-13, RT-PCR) PMID:34048735
- cacna1ia: (Larval:Day 5, RT-PCR) PMID:19222870; (Gastrula:75%-epiboly, RT-PCR) PMID:19222870
- jak3: (Segmentation:26+ somites, RNA in situ); (Cleavage:2-cell, expression assay) PMID:23234507; 62 more
- admp: (Blastula:30%-epiboly, RNA in situ) PMID:11862464; (Blastula:Dome, RT-PCR) PMID:32064309; 7 more
- mir128-1: (Pharyngula:Prim-5, RT-PCR) PMID:32050579; (Hatching:Long-pec, RT-PCR) PMID:32050579; 1 more
- hdac5: (Segmentation:20-25 somites, RT-PCR) PMID:29633426; (Gastrula:90%-epiboly, RNA in situ) PMID:29633426; 11 more
- clstn1: (Pharyngula:High-pec, RT-PCR) PMID:25463516; (Hatching:Pec-fin, RT-PCR) PMID:25463516; 19 more
- scrt1a: (Pharyngula:High-pec, RT-PCR) PMID:21448584; (Larval:Day 5, RT-PCR) PMID:21448584; 3 more
- irgq2: (Pharyngula:Prim-5, RT-PCR) PMID:19779068
- im:6903584: (Gastrula:50%-epiboly, RNA in situ); (Blastula:Oblong, RNA in situ); 32 more
- itpka: (Gastrula:75%-epiboly, RNA in situ); (Gastrula:Shield, RNA in situ); 33 more
- exosc1 (exosome component 1): (Blastula:256-cell, mass spec) PMID:33600438; (Blastula:128-cell, mass spec) PMID:33600438; 1 more
- soul2: (Pharyngula:Prim-5, RT-PCR) PMID:21440679; (Segmentation:10-13 somites, RNA in situ) PMID:21440679; 32 more
- eif4e1c: (Gastrula:90%-epiboly, RNA in situ); (Gastrula:75%-epiboly, RNA in situ); 32 more
- sass6: (Pharyngula:Prim-5, RNA in situ) PMID:17950723; (Pharyngula:Prim-5, RT-PCR) PMID:17950723; 8 more
- septin5b: (Larval:Protruding-mouth, RT-PCR) PMID:36855298; (Larval:Day 4, RNA-seq) PMID:35460543
- actl6b: (Pharyngula:Prim-15, RNA in situ); (Blastula:256-cell, RNA in situ); 32 more
- lamp1b: (Adult, RT-PCR) PMID:23639161
- mcur1: (Larval:Protruding-mouth, RT-PCR) PMID:27859782
- mfn1b: (Larval:Day 5, RT-PCR) PMID:37107331; (Larval:Day 5, RT-PCR) PMID:33670667; 10 more
- xkrx (XK related X-linked): (Pharyngula:Prim-15, RNA in situ); (Pharyngula:Prim-25, RNA in situ); 2 more
- paqr5b: (Pharyngula:Prim-5, RNA in situ); (Segmentation:14-19 somites, RNA in situ); 32 more
- dtwd1: (Gastrula:Bud, RNA in situ); (Segmentation:10-13 somites, RNA in situ); 32 more
- slc25a46: (Hatching:Long-pec, RNA in situ) PMID:27543974; (Pharyngula:Prim-5, RNA in situ) PMID:27543974; 1 more
- sgsh: (Pharyngula:Prim-5, RT-PCR) PMID:34073041
- nrg2a: (Gastrula:Bud, RT-PCR) PMID:18599505; (Pharyngula:Prim-15, RT-PCR) PMID:18599505; 8 more
